SUMO ligase activity
Caenorhabditis elegans, Gene Ontology annotations

Catalysis of the transfer of SUMO to a substrate protein via the reaction X-SUMO + S = X + S-SUMO, where X is either an E2 or E3 enzyme, the X-SUMO linkage is a thioester bond, and the S-SUMO linkage is an isopeptide bond between the C-terminal amino acid of SUMO and the epsilon-amino group of lysine residues in the substrate.

Identifier: GO:0061665
Parent terms: is a SUMO transferase activity; is a ubiquitin-like protein ligase activity
Aspect: molecular function
Evidence codes: IBA biological aspect of ancestor; IDA direct assay

Genes annotated directly (3):
- gei-17 (E3 SUMO-protein ligase gei-17): enables, IDA (has input mus-101) PMID:15654100; IDA (has input polh-1) PMID:19111656; IDA (has input air-2; has input gei-17) PMID:25475837; IDA (has input klp-19) PMID:27939944; 1 more
- miz-1 (SP-RING-type domain-containing protein;Zmiz1 N-terminal tetratricopeptide repeat domain-containing protein): enables, IBA
- ZK1248.11 (E3 SUMO-protein ligase NSE2): enables, IBA
